# ciliary inversin compartment

Organism: Mus musculus
Source: Gene Ontology annotations
Aspect: cellular component
Evidence codes: IBA biological aspect of ancestor; IDA direct assay

Proximal part of the ciliary shaft to which the inversin protein (also called Inv) specifically localizes. The inversin compartment appears to have a different protein composition than the rest of the cilium, although there is no structure that separates it form the distal part of the cilium.

Genes annotated directly (4):
- Nek8 (NIMA (never in mitosis gene a)-related expressed kinase 8): located in, IDA (part of kidney epithelial cell) PMID:20169535; IDA (part of kidney epithelial cell) PMID:29395339
- Anks6 (ankyrin repeat and sterile alpha motif domain containing 6): located in, IDA (part of kidney epithelial cell) PMID:29395339
- Nphp3 (nephronophthisis 3 (adolescent)): is active in, IBA | located in, IDA (part of kidney epithelial cell) PMID:20169535; IDA (part of kidney epithelial cell; part of metanephros) PMID:29395339
- Invs (inversin): located in, IDA (part of kidney epithelial cell) PMID:20169535; IDA (part of kidney epithelial cell) PMID:29395339

Identifier: GO:0097543
Synonyms: cilial inversin compartment; cilium inversin compartment; flagellar inversin compartment; flagellum inversin compartment; Inv compartment of the cilium
Parent terms: is a cellular anatomical structure; part of cilium
